Organism: Homo sapiens
Source: miEAA, NPInter precursor

microRNAs (1):
hsa-mir-6807

microRNA set: NONHSAG015217
